Compound: BMS-986104
Species: Homo sapiens
Database: Probes & Drugs

Targets (4):
- CYP3A4 (cytochrome P450 family 3 subfamily A member 4): biochemical pActivity 4.72
- S1PR3 (sphingosine-1-phosphate receptor 3): biochemical pActivity 5.68
- S1PR1 (sphingosine-1-phosphate receptor 1): modulator
- CYP2C8 (cytochrome P450 family 2 subfamily C member 8): biochemical pActivity 5.3
